Organism: Mus musculus
Source: miEAA, NPInter mature

microRNAs (13):
- mmu-miR-143-3p
- mmu-miR-146a-5p
- mmu-miR-146b-5p
- mmu-miR-149-5p
- mmu-miR-25-3p
- mmu-miR-3064-5p
- mmu-miR-3085-3p
- mmu-miR-32-5p
- mmu-miR-340-5p
- mmu-miR-363-3p
- mmu-miR-367-3p
- mmu-miR-92a-3p
- mmu-miR-92b-3p

microRNA set: n264461
